Organism: Homo sapiens
Source: DisGeNET, all sources
Class: Finding

Score 0.1 to 0.3 (18):
DLX5, DLX6, RBPJ, NOTCH1, REV3L, TBX3, WNT10B, SEM1, IKBKG, TP63, BTRC, PLXND1, DLL4, ARHGAP31, DOCK6, EPS15L1, LMBR1, EOGT

Disease: Absence of hand
UMLS: C0426868
